# gtpase inhibitor activity

Organism: Homo sapiens
Source: Harmonizome dataset GO Molecular Function Annotations 2015
Set type: molecular function

Stops, prevents or reduces the activity of any enzyme that catalyzes the hydrolysis of GTP to GDP and orthophosphate. (Gene Ontology, GO_0005095)

Genes (14):
- ARL2 (ARF like GTPase 2)
- CDC42SE1 (CDC42 small effector 1)
- CPEB2 (cytoplasmic polyadenylation element binding protein 2)
- DGKI (diacylglycerol kinase iota)
- GPS1 (G protein pathway suppressor 1)
- GPS2 (G protein pathway suppressor 2)
- IPO5 (importin 5)
- IQGAP1 (IQ motif containing GTPase activating protein 1)
- IQGAP2 (IQ motif containing GTPase activating protein 2)
- PDE6D (phosphodiesterase 6D)
- RHOH (ras homolog family member H)
- RTKN (rhotekin)
- SLIT2 (slit guidance ligand 2)
- TNK2 (tyrosine kinase non receptor 2)

Link: http://amigo.geneontology.org/amigo/term/GO:0005095
